immunodeficiency 58
Drosophila melanogaster, Alliance of Genome Resources disease annotations

A combined T cell and B cell immunodeficiency characterized by defective T-cell function with decreased Treg cells and deficient CD3/CD28 costimulation responses in both CD4+ and CD8+ T cells, variable impairment in B-cell function, early-onset skin lesions, recurrent respiratory infections or allergies, and chronic persistent infections that has material basis in homozygous or compound heterozygous mutation in the CARMIL2 gene on chromosome 16q22.1.

Identifier: DOID:0111984
Synonyms: IMD58; severe combined immunodeficiency due to CARMIL2 deficiency
Parent terms: is a autosomal recessive disease; is a combined T cell and B cell immunodeficiency
Evidence codes: IEA electronic annotation

Associated genes (1):
- LRR (Leucine-rich repeat): implicated via orthology, IEA based on CARMIL2 (Hsa)
